Organism: Homo sapiens
Source: Harmonizome dataset Allen Brain Atlas Prenatal Human Brain Tissue Gene Expression Profiles
Set type: tissue
Association: gene-tissue associations by differential expression of gene across tissues
Measurement: gene expression by microarray

High expression (1018):
ZW10, PAX8, ALDH1A1, MT1X, CD79A, SLC6A3, MT1L, VSIR, TH, ELOVL3, ATP10B, BATF, CSN1S1, MT1B, CHRNB3, LMOD3, TAL1, POM121L12, MT1A, MTND4P12, SLC7A8, SLC7A10, MT1H, MT1G, FHIP2B,
PNLIP, SHISA3, FAM89A, TPI1, SLC18A1, USP54, CD300A, LMO7DN, NTN1, MT1M, HMGCS2, RAB37, LOC389607, SPRR3, NPAS3, IRX1, MLN, CEND1, CD4, GPRC5A, INKA2, GNG13, LOC100130264, PGM1, TSHB,
SPN, ZCCHC24, WDTC1, SMAD7, EN2, KCNIP3, KCNE5, DLX3, LMOD1, REEP6, MT1E, PITX3, MPC1, KRTAP5-1, KANK1, HIGD2A, CSPG4, NKX2-3, SLC18A2, BLM, SPCS3, MGAT5, ARHGAP42, KAAG1, ATP6V0E2,
C8orf74, OR11H1, DIO3OS, RAB31, RTKN, PTMS, WFDC1, HAMP, ALX4, DBI, SMIM24, ANGPTL4, PAX5, ZNF672, ADGRA1, SLC38A3, RETREG2, KANK4, FIBIN, BNIP3, OR2T12, LHPP, AHCYL1, GSTT1, PLAC4,
TFF3, LOC100132062, RHPN1, VSX1, TPI1P2, DCAF12L2, COL20A1, ZNF157, HTR3C, MIER2, BAMBI, TMEM187, SIRT2, UBD, PTPRH, GATA3, SLC44A1, CEACAM20, CD7, LOC100129455, H1-7, SLC10A1, PNOC, MAGEB1, PSMB10,
CYB5R3, SERPINF2, MMD2, OR2T6, ERN2, VEGFB, TMEM233, CYP2S1, BMP8B, CNPY1, EN1, FLJ43681, ALDOA, TEX56P, INSYN1, SLC13A5, LOC400943, DEXI, F2RL2, THBD, HABP2, MUC1, TIMM50, SASH1, TRPV1,
OR5C1, RBAKDN, MYG1, APOD, ATP1B2, KCNQ1, ARHGAP31, CDK5R2, DPPA5, TAFA5, NAXE, NDUFA3, WDR37, MT1F, KCNJ16, TMEM151A, HHIP-AS1, LRRC41, DDT, PPARGC1A, CROCCP3, ZAR1, MIR4435-2HG, UGGT1, GAL3ST1,
ASIC3, S100B, TDH, OR8H3, PMP2, PPDPF, LGALS13, SF3B4, CST5, CIROZ, TJP1, TSPAN11, TRPT1, FOXA1, CLRN1, LGALS16, LCE1C, ELOVL7, ASPRV1, GUCA2B, SLFN12, FURIN, ADGRB1, SCRG1, SOX10,
AOC1, P2RX3, CHAD, PDGFRA, CHRM4, VSTM1, CPA5, CRTC1, HNF1A-AS1, LTBR, PTPRC, ITGA5, REXO1, LRTOMT, LILRA1, ACSF2, LINC02897, SERTM1, KRT85, SLC48A1, TAFA3, ACY3, PHGR1, CT47A11, TMEM184C,
SPNS2, CTCFL, LRRC37A6P, POLD4, SOX8, TBXT, MCEMP1, CD300C, HSPB6, LCE1E, HSD11B1, GNG7, FAM181B, TUBA4A, DCAF8L2, TFEB, LFNG, PRIMA1, MRPL37, FHIT, TP73, AJAP1, UMOD, MT2A, GJA8,
NLRP8, IRAG1-AS1, MRPS25, HCST, HMGA1, BNC2, PPIC, TMEM119, LHFPL3, SLC10A4, SAG, WIPF2, PIRT, LOC113230, GLUD2, CCM2L, TRIM35, EGFR, SLC4A2, GFAP, RHBDL1, IRX3, ITPRIPL2, MMP10, ATP8B3,
UPK2, C1QL1, GNA12, BCHE, BBLN, DDC, BAIAP2L2, GLP2R, MAGEA9, TOMM20L, P2RX7, KCNIP1, FAM215A, CREB3L1, SIDT2, OR10H2, EPHX3, CHDH, FITM1, DLK1, ACTL7A, EDN2, DBX2, TAPBP, GLTPD2,
PROC, ASIC4, LOC100129935, LPO, EPAS1, NEFH, ADM2, PGM3, MIR22HG, AGPAT3, ELMOD2, PRR18, GFRA1, H4C16, CA5A, RGCC, SCUBE2, PTCH1, AGMAT, ERBB3, PON3, MCHR1, PPDPFL, CHST6, TNFSF12,
CHRNA6, KRTAP10-10, SCN4B, SYT17, RAMP1, SLC5A1, BMP7, ENTREP1, KCNV2, GORASP1, C20orf202, EPN3, POLM, TF, ENPP1, ASMT, ADH1C, MLKL, PSORS1C2, MGC16275, TBX5, RPL29, COXFA4L2, COX5A, ATP6V0A4,
HS2ST1, ALDH4A1, CRYBG1, SLC35A4, LGALS2, FAM181A, CEBPD, MLEC, HLA-DRB5, ATP13A4, OLIG2, AQP7P1, MAJIN, GAB4, ASB16, VAMP2, CD6, GRN, KCNH6, RPL12, OSMR, NKX2-2, L1TD1, CMTM5, YTHDC2,
SDS, CHPF, LOC100131532, NDRG2, RHBDF1, FAM3B, GCH1, PRRX1, OR2T33, H1-9P, FGF20, FILIP1L, DESI1, SUSD3, MYRIP, TIMP4, TMEM54, ATP5F1D, RPLP1, MIA, EDNRB, KRT24, IFNAR1, DYSF, THBS4,
LAMA4, RASAL3, CSTA, SLC3A2, MOG, SERPINA4, CLEC4M, PRB4, CST3, MYPOP, ARHGEF26, RELT, DNAH17, KCNMB1, WFDC10B, SALL2, LPAR6, ISOC2, SMCR5, HEPACAM, LOC145837, METRN, DNAJC5G, FCER1G, TRIM49,
OR2W5, MUC3A, STC2, DUX4L15, RPL29P2, RAC3, DYNLRB2, NPW, SAPCD2, MYOG, CYTOR, RSPO2, DEFB136, OAS1, CDH26, NFATC1, ANKRD29, LILRP2, BBOX1, GPX4, LOC401176, OTUD6A, CLCN5, SBSN, PGAM1,
MGST2, RHOF, SUCNR1, PLA2G1B, LAMTOR4, JMJD1C-AS1, TRIM49B, UBE2D4, KIAA1143, MNDA, TMEM175, MLXIPL, LCE1D, BHMT2, LUZP2, SLC22A1, LRRC63, KIZ, NOS3, RNF141, GPR3, TMEM100, MTSS2, VASP, TSPAN10,
CT45A6, INAVA, IFI30, C3, COMP, HLA-DRB1, ALPG, TNXB, PON2, HHIP, COBLL1, NDRG4, MARCHF10, SLC12A7, SHANK2-AS3, PLA2G10, LGI2, MYO1F, OLIG1, MT3, BCORP1, SECTM1, FAT2, TYR, SLC12A4,
AVPR2, ZNF385A, MIGA2, TECTA, NEXN, SERHL2, CORIN, RGS6, TSPAN12, POU6F2, LIMK1, ALX3, SOS2, PRDM11, RASD2, CLEC3B, IRX5, CD74, C21orf58, PTPRE, KRT27, SS18, ANKRD9, NLGN4Y, HELZ2,
GPAT3, IRX2, LYNX1, RNASE2, ORM2, GLI1, CHRM5, SDK2, MOGAT2, LCP1, CEACAM6, PNKD, BTBD3, PRL, STEAP1B, PBLD, TMT1A, RTN3, ADGRG1, OR5AP2, UAP1L1, FTHL17, MROH7, SCO1, PREX1,
TM7SF3, SIGMAR1, LY86, TSC22D4, SERPINE2, ZMAT3, PPP1R1C, PIP, OR2T8, NDUFAF4, ITGB4, C4A, FGF1, IFITM2, IRX2-DT, ARHGAP24, SMOX, LRRIQ4, HLA-DRB4, AMPD3, ESM1, PFN1, HLA-G, FTH1, RHBDF2,
PGCKA1, SLPI, GYS1, IFITM4P, PDLIM5, SPARCL1, CDKN2A, ISM1, CHCHD10, MDFI, SH3PXD2B, TRIM51G, USB1, APBB1IP, IRF9, APCDD1, PLA2R1, ITPKB, TMEM191B, GM2A, JDP2, HCFC1R1, SLC25A6, LRRC69, OR1F2P,
PHYHIPL, LOC393078, TMEM134, DPPA4, NKX6-2, FCGR1BP, CCL21, GRAMD2B, OR5L2, POMGNT2, POLR2A, MCC, SFTPC, COL6A3, PAX7, NPHS2, SLC34A3, PLEKHH2, GSC, POPDC1, SLC27A1, PARVG, AQP4-AS1, SEC14L2, GPR17,
KLF15, CD302, DTNA, FBXL14, SPACA3, IL10RB, LINC00839, TRIM55, RHOC, IL17RB, ZNF735, DUOX1, FGR, LHB, ACADVL, ZBTB26, DHRS9, SHISA4, TRIM51EP, ACBD5, IFITM1, PNPO, FAM3D, CFAP68, ST8SIA6,
GREB1L, NDUFAF8, RSPH14, NOXO1, DENND1C, GSTK1, INHBC, CACNG8, PMEPA1, TTYH1, ITPR2, ZC4H2, IL1RAP, CASKIN2, TRIM47, RPL23AP53, ZNF469, VSIG4, INPP5D, DNAJC28, SNPH, IFI27, NKX6-1, GNG3, LGR6,
HPR, ATP5F1EP2, MARCO, GMPR, HCLS1, C2orf72, TSPO2, PVALB, LOC100128164, FAM162A, FAM78A, LST1, PLA2G2A, ABCC9, EEF2KMT, GASK1A, SRP14P1, NLGN3, SLC52A1, RAPGEF3, PGAM1P5, LINC01341, RNASET2, TYROBP, DIPK1C,
SUPT4H1, LINC01278, TMEM255A, TNFRSF12A, BHLHE41, ROBO3, CIDEB, PTGDR2, PYY2, SDC1, TUBG1, CD52, NT5E, AKAP19, URAD, ELOB, DLGAP3, PLA2G15, CYP20A1, KAT2B, GYG2, BIN2, MEFV, PTPRZ1, FPR1,
LOC154761, HMOX1, P2RY12, TGFB2, DCLK2, ALOX5, C1QB, CT45A1, CCDC6, ITLN2, CHKA, CAVIN3, VCY, FAH, LY6G5C, KRT72, LONP2, SCN1A, CLEC2B, SLC67A1-AS, PSENEN, CD81, MYBBP1A, ALOX5AP, ELFN2,
ADAMTS19, TOMM34, CARD6, OLR1, MIR9-1HG, NTSR2, PADI4, FCGR1A, OR2H1, CFAP97D1, MEST, SBDSP1, CIDECP1, LOC727930, EMC2, KCNJ6, CTSA, MUC16, BCAN, DIO3, FOXS1, ANXA2R, SLC25A18, KCNAB2, PLIN5,
CRNDE, CCDC68, ADGRF2P, ST14, EYA4, PLEKHA4, SVIP, SYTL2, TNFRSF18, CCDC80, LPP, RPL23AP7, ESX1, FYCO1, CXCL16, TLCD1, FLJ13224, RNLS, CHRNG, CTSS, COX5B, MICOS10, LINC00479, IGFALS, CTNNA3,
CCRL2, SLC47A2, EML2, GEMIN7, HLA-B, FOXL1, ULK4P3, IGFBP6, FAM43B, XYLT1, MCF2L-AS1, TIPE2, DMBT1, TMEM86B, SCGB3A2, TAC3, NANOS3, BCAS1, TNFRSF17, GARIN5A, NUDT22, PGAP6, AKT2, BRS3, OR6C74,
LCP2, CDKN1A, COX6B1, AP5S1, RPL3L, MYO7B, SERTAD4-AS1, NR0B1, LRRK2, GSN, ZNF579, SUMF2, CNR2, SLC10A2, GZF1, CCDC7, MGST3, FXN, LAPTM5, TBXA2R, TMEM174, PDZD11, RRBP1, RAC2, TMEM129,
S100A11, CADM2, MAG, CBY3, SRI, COL8A1, TMEM258, CTNS, ORMDL3, DAB2, POLR2L, LRRC31, FCGR3A, SLC5A2, B2M, NKAIN4, SLC39A12, APOL6, SQOR, NLRC5, SLC5A12, PPP2R5A, CXXC5, JADE3, DDIT4L,
LDHD, CAPN3, GAS2L1, USP18, BTN3A2, RMDN1, OTX1, CLEC11A, DRD2, FUT3, CHADL, HLA-K, NLRP5, ITIH3, ACSL6, NDOR1, SLC4A4, SERPINA6, SPP1, KIF1B, GDE1, HOXC6, RASSF4, KRT81, MEIS3P1,
KLRC2, PP14571, SLCO2A1, FERMT1, TREM2, CHST7, FAM86JP, MPEG1, EGR1, VXN, SDSL, MCTP2, RANBP17, RET, CTRB2, CAPN12, LCE3E, ZNF496, RAB41, RCAN2, LYPD3, DENND2B, PNLIPRP2, LAIR1, SLC6A8,
TCEA3, ZNF575, SLC9A9, GIMAP1, ABCA9, NMI, GLMP, MELTF, CYCS, DAPL1, P2RX6, LIM2, DCC, PLTP, GLUD1, SCRT1, SLC30A3, MAP9, ARHGEF10, OR8U1, RARA, SEMA6D, LPXN, LOC729164, ZBTB47,
ZP1, TMEM229B, DDIT4, KDSR, ITM2C, FOXE1, AQP2, TIMMDC1, ULBP1, ESRRG, IGSF6, MERTK, BTBD16, GIMAP2, B3GNT7, CYP11B1, CKMT2, CISD3, SLC38A4, ZNF641, FA2H, C5orf58, ARHGEF6, PPP1R16B, CCDC169,
HLA-E, LRP10, NSUN5, USP45, SIX3, SLC18B1, GKAP1, ODF2, EEIG1, RHBDL2, IL36A, CD53, GPR84, PRMT2IP, GRIK4, ABHD12, PLCD4, FGF3, SHD, RCOR2, UBA52, HOXD9, BEST4, MSMB, KLRC3,
UBL3, MMP2, LCK, REEP2, RXRG, DHRS11, MYO5C, ITM2A, MAP6D1, TACC1, C1orf162, UBE2F, LIX1, TLR7, ECM1, MOB3C, IFI16, KLRC4

Low expression (572):
FUBP1, TSG101, SNX29P2, ZNF791, FLJ40288, ZBTB8A, CCAR2, SPOP, SVBP, KIR3DL3, AP4M1, DHX29, TRA2A, KIAA1328, NXPH2, CCP110, SETD1B, TNNT2, STAM, LOC646670, FMN2, BRF2, BCL11A, ZNF250, LTB4R,
SYT14, ANKRD10, GPBP1, BRD1, MGAT2, TRNAU1AP, GNL3, ZNF639, KLHDC2, USP13, ZNF624, CEP57, CAMSAP1, LRRC8B, TOMM20, PLGLB1, IRF2BPL, UBQLN2, DRAXIN, DKFZP586I1420, ZNF830, TBP, CD24, CDH2, KRABD4,
YIPF5, NSMAF, TIGD3, PSMD14, GIP, ERCC3, AKAP9, CSNK1A1, DIS3, BMS1P1, RIOX1, HPF1, SBNO1, SNRNP35, GABPB1-AS1, DIS3L2, LHX2, BSDC1, DHX36, UTP18, MAP3K7, IFNA4, KLHL23, EIF4A2, WRNIP1,
RBMXL1, RNF8, C9orf153, EIF2S2, POM121L9P, YEATS4, RETREG3, DYNC2I1, NYNRIN, TRANK1, PHF14, SLF1, ZBTB49, MMAA, ZNF347, HBS1L, PARL, YPEL1, ING4, SCNN1D, FOXJ3, CHIC2, SPANXB1, TRIM32, ACTL9,
NPC1L1, BAHCC1, SUMO1P1, TEKT2, NARF, PCDHB14, HINT3, IGF1R, ASTE1, SPANXN5, SNW1, VEZT, PRDM10, TDG, CDK19, SUMO2, MMADHC, LOC344382, ILKAP, NT5C2, TCP1, SNRNP48, AP1AR, RUVBL1, TTC5,
ATG12, KMT5B, PIN4, OGA, ZNF711, TKFC, TMEM101, EXOSC7, RPL13AP17, ZNF320, RND3, NUP160, CNOT8, ZNF334, MEX3B, NSD1, DHX9, HPS6, WDR33, ATG13, SPAST, GABPB1-IT1, PTMA, ZFAND5, CFDP1,
ZNF781, BRD9, SLC25A17, CARF, CICP26, WDR54, USP19, PCDHA9, ZNF45, VPS29, CDC42EP3, DMXL2, SARNP, TCF20, ZBED8, OR5A2, DPYSL3, WDR70, ZMAT2, ISL1, SART3, MARCHF6, CLP1, MTG1, ZNF551,
U2AF1, ZNF185, MCUB, SERBP1, NSD3, VIPAS39, TRAPPC10, ZBED8L, DLGAP1, PLEKHO1, LOC441722, NARS2, NBPF1, CREBZF, HNRNPR, EIF4A1, SMN2, DCX, BBS9, BARHL2, GNL2, OBSCN-AS1, LINC01556, HMGB1P16, WDR47,
NCK2, LMTK2, CPSF1, GOLGA6L9, BRIX1, ARHGEF2, GRIP1, CCNL1, CRYZL1, PRAC1, NUDCD1, VTA1, DMTF1, HSD17B3, POLR1E, MGC16142, UTP6, COQ8A, ZFP1, ZXDA, HYMAI, MORF4L2, CRAMP1, TTC33, SENP3,
SQLE, BICRAL, MAPK7, ANKRA2, RBBP4P1, UCK1, PRPSAP2, HEXD, PHIP, SUMO1, ACVR2A, ATXN3, KBTBD7, ZFP37, IKZF4, BOD1L2, OR4D5, CHML, FRG1, PLEKHG4B, IP6K1, BTN2A1, DLX2, C9orf72, RMND5B,
SEPTIN14, LRP12, GLOD4, NCOA5, FAM13A-AS1, ZNF337, PWP1, ZNF75D, LOC389705, DLG4, ORMDL1, STX6, GUSBP3, CRBN, MRPS30, MTMR14, PLCL2, YTHDF2, CCT2, GDI2, CEP76, MBTD1, PRR16, DET1, CNOT7,
TET1, GUSBP1, BRPF1, C17orf100, NUP58, UBE2B, ILF3-DT, CYTH2, UBA2, SIAH1, FAM221A, RPS7, PCDHB13, ARK2C, LOC100129831, DDX42, MRPS27, BTG1, ZNF594, PARP16, COPG2, SNRNP27, NUP35, SRF, SS18L2,
EXOSC9, RPLP0, MCM3AP, MARVELD1, C9orf78, HEATR6, NEDD4L, CBFA2T2, CEP68, ZNF281, ZNF34, SEC31A, RBL2, MRFAP1L1, MTF2, PSMA1, HEATR4, TCEA2, DYRK1A, TDP2, TBCC, AGAP11, POLR2B, ECHDC3, YPEL5,
DCAF13, SLC30A4, RSL24D1, GGT6, EXOSC5, HNRNPL, ZUP1, PCDHB18P, SRSF11, ERCC5, YPEL4, MKRN3, IFT52, ARIH2, CCNDBP1, TOPORS, ATOH7, KHDRBS1, SEMA4B, AMZ2P1, VCPKMT, RPUSD4, GTF2IRD1, THAP2, ST7,
KDM6A, APLP1, ACTL10, KYAT3, SOS1, TM2D3, XRN2, SMG1P2, PCID2, ERMARD, PRUNE1, ZNF33B, ZNF665, ZNF254, GART, ARL4D, HNRNPLL, SLC41A3, CNOT2, SLC22A25, LOC387820, KIDINS220, KLC3, HDAC2, KCTD6,
CLMP, CHD1, PTPN1, SPMIP3, SON, FNBP1L, DNAAF2, WDR45, AKAP10, NCOA6, ALKBH4, SLBP, SPIN1, USP46, SLU7, GTF2E2, MBTPS1, TUBB, ANAPC1P1, TRMT1L, CD2BP2, CENPBD1P, CDK7, NECTIN4, PRPF38B,
BIN3, HOXB6, LRRC37B, ANKLE2, FGD6, SPSB3, NT5C3A, BMI1, OR6T1, TTC1, CUL1, TTC27, CTR9, JMJD1C, PAFAH1B1, SIAH2, NGRN, TAF2, DIP2A, ZBTB14, DISP3, MBD5, SRP9, TIPE3, ULK1,
CREB1, PGD, JMJD7, TMEM198B, LINS1, NEUROD1, LOC441454, PTGES3, KLHL26, EIF3A, ZNF547, SNRNP40, RPL7L1, LRRFIP1, ASNSD1, CHMP7, SOX4, MLIP, NR2C2AP, TAGLN3, PCDHB11, POLR3G, TLK2, LYRM1, AGAP4,
ALS2, RNGTT, H3-3A, ZNF708, ENC1, PLA2G4D, MIR124-1HG, SLC39A10, MYO5BP2, IQCN, EDRF1, LCMT2, CYP2D7, AFTPH, SOWAHC, IQCB1, CCT4, RBM15B, SLFNL1, TIA1, MCMBP, SLC24A5, TMTC4, TMEM150C, C19orf44,
SRSF3, CUL7, PSMG3-AS1, TIGD7, STAG3L2, GSTA4, RNF113B, MOGAT3, DHX40, QTRT1, DCAF1, PIGA, SLC29A4P1, ZNF733P, OSBP, UHRF2, ZNF331, GMEB1, CYP2R1, FBXW11, FAM107B, RTF1, ATAD2B, CREBBP, SMAD4,
TSC22D1, PRKY, ARL9, INPP5K, FAM76A, LRRC38, TXNL1, PSMD13, FAM110B, CUZD1, USP47, PHTF2, DNAJC17, DCUN1D5, ZNF277, EPN1, SMCHD1, MIAT, DLX5, CHERP, TOMM70, NFKBIL1, MAN2A2, KIAA0825, ZNF676,
SACS, OR52N2, SKIC3, VSTM5, ZNF721, LOC283861, MKRN1, ZNF500, CUTALP, ILF3, HIKESHI, CSNK1E, RNF24, PUS1, LPAR2, GOLGA6L5P, LOC100129321, PPP1CB, SP8, RB1CC1, TMEFF1, PUM1, SMA4, PTCRA, TP53RK,
LOC729683, DRG1, ZBTB10, ZNF417, CCDC82, ZXDC, MEGF6, SLC66A3, POLB, CPN2, ZNF675, KANSL2, PALB2, CITED2, KCNRG, ARCN1, DHX16, LENG9, EPC2, MYB, RSBN1L, H3P6

Set: substantia nigra, reticular part
